Polybromo-containing brahma associated proteins complex (PBAP)
Drosophila melanogaster, FlyBase gene groups

Identifier: FBgg0000292
Parent terms: subgroup of Brahma complexes (BRM)

Members (12):
- brm (brahma)
- polybromo (polybromo)
- Brd7-9 (Bromodomain containing 7/9)
- Bap111 (Brahma associated protein 111kD)
- Bap55 (Brahma associated protein 55kD)
- e(y)3 (enhancer of yellow 3)
- Act5C (Actin 5C)
- mor (moira)
- Bap60 (Brahma associated protein 60kD)
- Bap170 (Brahma associated protein 170kD)
- Act42A (Actin 42A)
- Snr1 (Snf5-related 1)
